# female germ-line sex determination

Organism: Caenorhabditis elegans
Source: Gene Ontology annotations
Aspect: biological process
Evidence codes: IEA electronic annotation; IMP mutant phenotype; TAS traceable author statement

The determination of sex and sexual phenotype in a female organism's germ line.

Genes annotated directly (2):
- tra-1 (Sex-determining transformer protein 1): involved in, TAS PMID:11250902; IEA
- tra-3 (Calpain-5): involved in, IMP PMID:10783162

Identifier: GO:0019099
Synonyms: sex determination, female germ-line determination
Parent terms: is a primary sex determination, germ-line; is a germ-line sex determination; is a female sex determination
